# AMPA glutamate receptor activity

Organism: Danio rerio
Source: Gene Ontology annotations
Aspect: molecular function
Evidence codes: IBA biological aspect of ancestor

An ionotropic glutamate receptor activity that exhibits fast gating by glutamate and acts by opening a cation channel permeable to sodium, potassium, and, in the absence of a GluR2 subunit, calcium.

Genes annotated directly: enables, IBA (7):
- grid1a (glutamate ionotropic receptor delta type subunit 1a)
- si:ch211-251b21.1 (si:ch211-251b21.1)
- grik6 (glutamate receptor, ionotropic, kainate 6)
- gria3b (glutamate ionotropic receptor AMPA type subunit 3b)
- grid2 (glutamate ionotropic receptor delta type subunit 2)
- gria2a (glutamate ionotropic receptor AMPA type subunit 2a)
- grid1b (glutamate ionotropic receptor delta type subunit 1b)

Identifier: GO:0004971
Synonyms: alpha-amino-3-hydroxy-5-methyl-4-isoxazole propionate selective glutamate receptor activity; AMPA receptor activity
Parent terms: is a glutamate-gated receptor activity
